Disease: Wiskott-Aldrich syndrome
Species: Xenopus tropicalis
Database: Alliance of Genome Resources disease annotations
Description: A syndrome that is characterized by abnormal immune system function and a reduced ability to form blood clots resulting from a decrease in the number and size of blood cell fragments involved in clotting (microthrombocytopenia).
Identifier: DOID:9169
Synonyms: Aldrich syndrome; eczema-thrombocytopenia-immunodeficiency syndrome; eczema-thrombocytopenia-immunodeficiency syndromes; IMD2; immunodeficiency 2; WAS
Parent terms: is a X-linked recessive disease; is a hemorrhagic disease; is a lymphopenia; is a Inherited Blood Coagulation Disease
Evidence codes: IEA electronic annotation

Associated genes (4):
- washc4 (WASH complex subunit 4): implicated via orthology, IEA based on Washc4 (Mmu)
- wipf1 (WAS/WASL interacting protein family member 1): implicated via orthology, IEA based on WIPF1 (Hsa)
- foxp3 (forkhead box P3): implicated via orthology, IEA based on Foxp3 (Mmu)
- was (WASP actin nucleation promoting factor): implicated via orthology, IEA based on LAS17 (Sce), WAS (Hsa), Was (Mmu), wasb (Dre)
